Structure: intestine (part 1 of 3)
Species: Danio rerio
Database: Alliance of Genome Resources curated wild-type expression
Description: Folded tube that has parts intestinal bulb, mid intestine and posterior intestine.  The intestine is where digestion and nutrient absorption occurs.
Identifier: ZFA:0001338
Parent terms: is a anatomical entity; is a cavitated compound organ; part of gut; part of pleuroperitoneal region
Child terms with annotated genes: posterior intestine (80); intestinal bulb (339); mid intestine (47); intestinal mucosa (90); intestine lumen (2); intestinal epithelial cell (4)
Aspect: zebrafish anatomy

Genes expressed here (1266):
- farsa: (Hatching:Long-pec, RNA in situ) PMID:34872004; (Larval:Protruding-mouth, RNA in situ) PMID:34872004
- dicer1: (Adult, RT-PCR) PMID:26124959
- alpl: (Larval:Days 7-13, RT-PCR) PMID:23091474
- slc4a2b: (Adult, RT-PCR) PMID:21123736
- rpl12: (Hatching:Long-pec, RNA in situ) PMID:23697888
- ucp1: (Adult, RT-PCR) PMID:21464954
- ddx46: (Larval:Protruding-mouth, RNA in situ) PMID:22442707; (Hatching:Long-pec, RNA in situ) PMID:22442707
- abcc1: (Adult, RT-PCR) PMID:20842442
- angptl4: (Larval:Days 7-13, RNA in situ) PMID:22479192; (Larval:Day 6, RNA in situ) PMID:22479192
- il4: (Adult, RT-PCR) PMID:28666864
- c3b.2: (Adult, RT-PCR) PMID:24926798
- rnasel3: (Adult, RNA in situ) PMID:18852033; (Adult, immunohistochemistry) PMID:18852033
- eif3hb: (Adult, RT-PCR) PMID:20503360
- egln1a: (Adult, RT-PCR) PMID:38492922
- actb2: (Adult, RT-PCR) PMID:28514663; (Adult, RT-PCR) PMID:17492136
- atad5b: (Adult, RT-PCR) PMID:30508673
- ildr2b (immunoglobulin like domain containing receptor 2b): (Larval:Protruding-mouth, RNA in situ) PMID:18654634
- sgo1: (Larval:Protruding-mouth, RNA in situ) PMID:25282101
- terf2ip: (Adult, RT-PCR) PMID:28437249
- pglyrp2 (peptidoglycan recognition protein 2): (Adult, RT-PCR) PMID:39888929
- fabp1b.1: (Larval:Day 5, RNA in situ) PMID:16857010; (Adult, RT-PCR) PMID:19953126; 1 more
- cpt1ab: (Larval:Day 4, RNA in situ) PMID:41307307; (Larval:Protruding-mouth, RNA in situ) PMID:41307307; 1 more
- trim25: (Adult, RT-PCR) PMID:42103230
- ctsla: (Adult, RT-PCR) PMID:17027199
- ghrb: (Adult, RT-PCR) PMID:20230916; (Pharyngula:Prim-15, RNA in situ) PMID:20230916
- si:ch211-213d14.3: (Adult, RT-PCR) PMID:31043511
- aldh1a2: (Adult, RT-PCR) PMID:25966166; (Adult, RT-PCR) PMID:22205629; 2 more
- sh3bgrl3: (Larval:Day 4, RNA in situ) PMID:27233781; (Larval:Day 5, RNA in situ) PMID:27233781; 1 more
- orai1b: (Adult, RT-PCR) PMID:30889933
- rfx6: (Larval:Protruding-mouth, RNA in situ) PMID:23352790
- urb1: (Larval:Protruding-mouth, RNA in situ) PMID:29246861; (Larval:Day 4, RNA in situ) PMID:29246861
- cmasb: (Adult, RT-PCR) PMID:30405127
- neu3.4: (Adult, RT-PCR) PMID:30405127
- ctps1b: (Adult, RT-PCR) PMID:34129847
- hnf1ba: (Larval:Day 4, RNA in situ) PMID:21336163; (Larval:Protruding-mouth, RNA in situ) PMID:21215262
- mdm2: (Larval:Protruding-mouth, RNA in situ) PMID:31237961; (Larval:Protruding-mouth, RNA in situ) PMID:22965233; 2 more
- tinf2: (Adult, RT-PCR) PMID:28437249
- eif3i: (Larval:Day 4, RNA in situ) PMID:25147179; (Larval:Day 5, RNA in situ) PMID:25147179; 1 more
- slc22a21 (solute carrier family 22 member 21): (Adult, RT-PCR) PMID:25746775
- gstr: (Adult, RT-PCR) PMID:25461745; (Adult, mass spec) PMID:29361160
- jak3: (Adult, RT-PCR) PMID:36291730
- sphk2 (sphingosine kinase 2): (Adult, RT-PCR) PMID:23229546
- foxa3: (Hatching:Long-pec, RNA in situ) PMID:21857963; (Hatching:Long-pec, RNA in situ) PMID:18367159; 10 more
- adh8a: (Adult, RT-PCR) PMID:22205629; (Larval:Protruding-mouth, RNA in situ) PMID:36477359; 1 more
- ndufa13: (Larval:Day 4, RNA in situ) PMID:21729873
- ces2a: (Adult, RT-PCR) PMID:22205629
- dbt: (Larval:Day 4, RNA in situ) PMID:22046030
- adgra3: (Adult, RT-PCR) PMID:25715737
- cxcr1: (Adult, RT-PCR) PMID:19941893
- agtr1a: (Adult, RT-PCR) PMID:34880395
- slc4a4b: (Adult, RT-PCR) PMID:21123736
- fgfr2: (Larval:Protruding-mouth, RNA in situ) PMID:23484013; (Larval:Day 5, RNA in situ) PMID:23484013
- aldh2.2: (Larval:Protruding-mouth, RNA in situ) PMID:36477359; (Adult, RT-PCR) PMID:17312945; 1 more
- cbx7b: (Adult, RT-PCR) PMID:32230868
- plod2: (Hatching:Long-pec, RNA in situ) PMID:17056240
- ifit9: (Adult, RT-PCR) PMID:24950240
- vtg8 (vitellogenin 8): (Adult, RT-PCR) PMID:22205629
- slc22a6l: (Adult, RT-PCR) PMID:27519738
- lepr: (Adult, RT-PCR) PMID:28477448
- tm6sf2b: (Adult, RT-PCR) PMID:28027591
- cers3a: (Larval:Day 5, RNA in situ) PMID:23203913
- gnrhr3: (Adult, RT-PCR) PMID:21669817
- clcn5a: (Adult, RT-PCR) PMID:26327813
- aqp8a.1 (aquaporin 8a, tandem duplicate 1): (Larval:Day 4, RNA in situ) PMID:27264560; (Larval:Protruding-mouth, RNA in situ) PMID:27264560; 2 more
- cd4-2.2 (CD4-2 molecule, tandem duplicate 2): (Adult, RT-PCR) PMID:26083432
- dnmt3bb.2: (Hatching:Long-pec, RNA in situ) PMID:19946145; (Larval:Protruding-mouth, RNA in situ) PMID:19946145
- prkg2: (Adult, RT-PCR) PMID:30269816
- aamp: (Larval:Day 5, RNA in situ) PMID:21729873
- rfc2 (replication factor C (activator 1) 2): (Hatching:Long-pec, RNA in situ) PMID:39368701
- duoxa: (Larval:Day 4, RNA in situ) PMID:21737742
- ugt5a4: (Adult, RT-PCR) PMID:24728488
- grifin: (Adult, RT-PCR) PMID:18448074
- gnrhr4: (Adult, RT-PCR) PMID:21669817
- ezh2: (Larval:Day 5, RNA in situ) PMID:28887218; (Larval:Day 4, RNA in situ) PMID:28887218; 3 more
- apln (apelin): (Adult, RT-PCR) PMID:30631305
- agt (angiotensinogen): (Adult, RT-PCR) PMID:34880395
- lgi1a: (Juvenile:Days 30-44, RT-PCR) PMID:22053218
- actn1: (Larval:Day 5, RNA in situ) PMID:22253474
- prf1.5: (Adult, RT-PCR) PMID:26087843
- pcsk1: (Adult, RT-PCR) PMID:24178295
- gcga: (Larval:Protruding-mouth, RNA in situ) PMID:32867764
- cd83: (Adult, RT-PCR) PMID:24532580
- ca4a: (Adult, RT-PCR) PMID:18322140
- elovl4a: (Adult, RT-PCR) PMID:20601113
- rln1: (Adult, RT-PCR) PMID:22671140
- cry3a: (Larval:Day 5, RNA in situ) PMID:25601102
- apoc2: (Hatching:Long-pec, RNA in situ) PMID:29615667; (Larval:Day 4, RNA in situ) PMID:16631158; 2 more
- zfpl1: (Adult, RT-PCR) PMID:22210625
- zbtb16b: (Adult, RT-PCR) PMID:26719025
- hist2h2l: (Adult, RT-PCR) PMID:26227973
- pdcd10a: (Larval:Protruding-mouth, RNA in situ) PMID:20592472; (Larval:Days 7-13, RNA in situ) PMID:20592472
- sh3bgrl2: (Larval:Day 5, RNA in situ) PMID:27233781
- ush1c: (Larval:Day 5, RNA in situ) PMID:21757509
- lipca: (Adult, RT-PCR) PMID:24905963
- gpc2 (glypican 2): (Larval:Protruding-mouth, RNA in situ) PMID:23336978
- abch1: (Adult, RT-PCR) PMID:19926124
- gstm.1: (Adult, RT-PCR) PMID:25461745
- kif5bb: (Adult, RT-PCR) PMID:23684767
- ifngr1l: (Adult, RT-PCR) PMID:19577303
- atic (5-aminoimidazole-4-carboxamide ribonucleotide formyltransferase/IMP cyclohydrolase): (Adult, RT-PCR) PMID:25714999
- rbm24b: (Larval:Protruding-mouth, RNA in situ) PMID:22011202
- rab11fip5b: (Larval:Day 4, RNA in situ) PMID:32973079
- lepa: (Adult, RT-PCR) PMID:28477448
- cdipt: (Larval:Protruding-mouth, RNA in situ) PMID:21488074; (Larval:Day 4, RNA in situ) PMID:21488074; 2 more
- cmasa: (Adult, RT-PCR) PMID:30405127
- nup98: (Larval:Day 4, RNA in situ) PMID:28274275; (Larval:Protruding-mouth, RNA in situ) PMID:28274275; 1 more
- wdr81: (Adult, RT-PCR) PMID:27390838
- neu3.1: (Adult, RT-PCR) PMID:30405127
- tle3b: (Larval:Protruding-mouth, RNA in situ) PMID:20850014
- pparg: (Adult, RT-PCR) PMID:22205629; (Larval:Days 7-13, RNA in situ) PMID:30557642
- atf5b: (Adult, RT-PCR) PMID:35226401
- enpp2: (Larval:Day 5, RT-PCR) PMID:32755573
- il17a/f2: (Adult, RNA in situ) PMID:16677828
- pdx1: (Hatching:Long-pec, RNA in situ) PMID:20011517; (Pharyngula:Prim-15, RNA in situ) PMID:26845333; 4 more
- hif1aa: (Larval:Day 4, RNA in situ) PMID:27222589
- cyp2y3: (Larval:Protruding-mouth, RNA in situ) PMID:36477359; (Larval:Day 4, RNA in situ) PMID:36477359
- card11: (Adult, RT-PCR) PMID:19699229
- stim1a: (Adult, RT-PCR) PMID:30889933
- sst6.2 (somatostatin 6.2): (Adult, RT-PCR) PMID:20472043
- otud6b: (Adult, RT-PCR) PMID:34183367
- ccr7: (Adult, RT-PCR) PMID:19022503
- cyp1a: (Larval:Day 4, RNA in situ) PMID:12151636
- plaat1l.1: (Juvenile:Days 45-89, RT-PCR) PMID:38977258
- sec13: (Larval:Day 4, RNA in situ) PMID:22609279; (Larval:Protruding-mouth, RNA in situ) PMID:22609279; 1 more
- malat1: (Adult, RT-PCR) PMID:31043511; (Larval:Protruding-mouth, RNA in situ) PMID:30248354
- rbp7b: (Adult, RT-PCR) PMID:20398800
- rbp4: (Adult, RT-PCR) PMID:22205629
- defbl1: (Juvenile:Days 45-89, RT-PCR) PMID:30590163; (Adult, RT-PCR) PMID:28479399; 1 more
- pdcd2: (Adult, RT-PCR) PMID:22800338
- casp8: (Adult, RT-PCR)
- vil1: (Larval:Day 5, RNA in situ) PMID:24135483; (Adult, RT-PCR) PMID:20565988
- pde9ac: (Adult, RT-PCR) PMID:32826058
- akt2: (Adult, RT-PCR) PMID:28132765
- gatm: (Adult, RNA in situ) PMID:20409172; (Larval:Day 4, RNA in situ) PMID:16631158; 2 more
- adipor1a: (Adult, RT-PCR) PMID:18489000
- irx3a: (Adult, RT-PCR) PMID:39414090; (Adult, western) PMID:39414090
- acox3 (acyl-CoA oxidase 3, pristanoyl): (Adult, RT-PCR) PMID:36075325
- dhfr: (Juvenile:Days 30-44, RT-PCR) PMID:38324257; (Adult, RT-PCR) PMID:38324257; 1 more
- ikbke: (Adult, RT-PCR) PMID:38927252
- cbx7a: (Adult, RT-PCR) PMID:32230868
- utp25: (Larval:Day 4, RNA in situ) PMID:23593122
- elovl1b: (Adult, RT-PCR) PMID:36075325
- oxr1a: (Adult, RT-PCR) PMID:34111665; (Adult, RT-PCR) PMID:32987694
- c3a.2: (Adult, RT-PCR) PMID:36075325; (Adult, RT-PCR) PMID:24926798
- tacr3l: (Adult, RT-PCR) PMID:22580006
- actn4: (Larval:Day 5, RNA in situ) PMID:22253474
- aars1: (Larval:Protruding-mouth, RNA in situ) PMID:34872004; (Hatching:Long-pec, RNA in situ) PMID:34872004
- cry3b: (Larval:Day 5, RNA in situ) PMID:25601102
- il17rel: (Adult, RT-PCR) PMID:21732179
- mogat2: (Juvenile:Days 45-89, RT-PCR) PMID:31950220; (Larval:Day 6, RNA in situ) PMID:39510175
- ch25hl3: (Adult, RT-PCR) PMID:28789986
- slc2a1a: (Adult, RT-PCR) PMID:19458281
- eaf1: (Larval:Protruding-mouth, RNA in situ) PMID:19380582; (Larval:Day 4, RNA in situ) PMID:19380582
- ugt1b2 (UDP glucuronosyltransferase 1 family, polypeptide B2): (Adult, RT-PCR) PMID:24728488
- tcf4: (Larval:Protruding-mouth, RNA in situ) PMID:20850014
- slc46a1: (Juvenile:Days 45-89, RT-PCR) PMID:38324257; (Adult, RT-PCR) PMID:38324257; 1 more
- aplp2: (Adult, RT-PCR) PMID:22275008
- cmah: (Adult, RT-PCR) PMID:30405127
- gpr35b: (Larval:Day 5, RT-PCR) PMID:32755573; (Larval:Day 5, RNA in situ) PMID:32755573
- galr1b: (Adult, RT-PCR) PMID:23268327
- adcyap1a: (Larval:Protruding-mouth, RNA in situ) PMID:32867764
- ism1: (Adult, RT-PCR) PMID:34302859
- dcc (DCC netrin 1 receptor): (Adult, RT-PCR) PMID:12351191
- ugt1a1: (Adult, RT-PCR) PMID:24728488
- pgrmc1: (Adult, RT-PCR) PMID:30319543
- hcst: (Adult, RT-PCR) PMID:17719728
- slco1d1: (Adult, RT-PCR) PMID:19931635; (Adult, RT-PCR) PMID:24126916; 1 more
- cd22: (Adult, immunohistochemistry) PMID:20849876
- onecut3a: (Larval:Protruding-mouth, RNA in situ) PMID:18095340; (Larval:Day 5, RNA in situ) PMID:18095340; 1 more
- il10: (Larval:Protruding-mouth, RT-PCR) PMID:35840681; (Adult, RT-PCR) PMID:39742930; 5 more
- ugt5a1: (Adult, RT-PCR) PMID:24728488
- cnrip1a: (Larval:Day 5, RNA in situ) PMID:36553541; (Juvenile:Days 30-44, RNA in situ) PMID:36553541
- col28a2b: (Adult, immunohistochemistry) PMID:26235539
- ctps1a: (Adult, RT-PCR) PMID:34129847
- cd247l: (Adult, RT-PCR) PMID:17719728
- ftr36: (Adult, RT-PCR) PMID:30366094
- tyrobp: (Adult, RT-PCR) PMID:17719728
- caspb: (Adult, RT-PCR) PMID:30150286
- card9: (Adult, RT-PCR) PMID:19699229; (Larval:Days 7-13, RT-PCR) PMID:29980668
- anpepb.1: (Larval:Days 7-13, RNA in situ)
- igfbp6b: (Adult, RT-PCR) PMID:19279291
- shroom3: (Hatching:Long-pec, RNA in situ) PMID:25273069
- cbx6a: (Adult, RT-PCR) PMID:32230868
- cpt2: (Juvenile:Days 45-89, RT-PCR) PMID:31950220
- adgre13: (Adult, RT-PCR) PMID:25715737
- slc4a1a (solute carrier family 4 member 1a (Diego blood group)): (Adult, RT-PCR) PMID:21123736
- abcb11a: (Larval:Day 4, RNA in situ) PMID:29091294
- elovl8b: (Adult, RT-PCR) PMID:36075325
- cd28: (Adult, RT-PCR) PMID:38927252
- fabp6: (Adult, RT-PCR) PMID:18492067; (Adult, RT-PCR) PMID:23123309; 5 more
- ugt5c1: (Adult, RT-PCR) PMID:24728488
- gal: (Larval:Day 4, RNA in situ) PMID:32867764
- rgn: (Adult, western) PMID:21951853
- gamt: (Adult, RNA in situ) PMID:20409172
- myca: (Larval:Day 4, RNA in situ) PMID:28642062; (Adult, RT-PCR) PMID:23471915; 1 more
- ifit14: (Adult, RT-PCR) PMID:24950240
- pde9aa: (Adult, RT-PCR) PMID:32826058
- phox2bb: (Hatching:Pec-fin, RNA in situ) PMID:18436202; (Hatching:Long-pec, RNA in situ) PMID:18351671; 1 more
- cebpb: (Hatching:Long-pec, RNA in situ) PMID:23931757
- wnt5b: (Adult, RT-PCR) PMID:31983425
- ight2: (Adult, RT-PCR) PMID:19931913
- mrap2a: (Adult, RT-PCR) PMID:20138960
- nav3: (Larval:Day 4, RNA in situ) PMID:35039994
- cers3b (ceramide synthase 3b): (Larval:Day 5, RNA in situ) PMID:23203913
- pafah1b1b: (Adult, RT-PCR) PMID:19657569
- clcn2b: (Adult, RT-PCR) PMID:25236920
- ticam1: (Adult, RT-PCR) PMID:18390719
- jun: (Adult, RT-PCR) PMID:31983425
- napepld: (Juvenile:Days 45-89, RT-PCR) PMID:38977258
- grik2: (Adult, RT-PCR) PMID:36011351
- tcf7l2: (Larval:Days 7-13, RNA in situ) PMID:28851992; (Larval:Protruding-mouth, RNA in situ) PMID:21103407
- pcsk9: (Larval:Day 5, RNA in situ) PMID:16893422; (Adult, RT-PCR) PMID:24178295; 1 more
- got2a: (Juvenile:Days 45-89, RT-PCR) PMID:31950220
- gldc: (Larval:Day 4, RNA in situ) PMID:30385710; (Larval:Day 5, RNA in situ) PMID:30385710; 1 more
- mov10b.1: (Adult, RT-PCR) PMID:35886872
- nr3c2: (Adult, RT-PCR) PMID:21887296
- creb3l3b: (Larval:Day 5, RNA in situ) PMID:40449732
- neo1a: (Adult, RT-PCR) PMID:12351191
- hmgcra: (Juvenile:Days 45-89, RT-PCR) PMID:31950220
- rpl15: (Hatching:Long-pec, RNA in situ) PMID:23697888
- st6gal1: (Adult, RT-PCR) PMID:20855889; (Adult, RT-PCR) PMID:30405127
- ttc7a: (Larval:Days 7-13, RT-PCR) PMID:29980668
- hand2: (Hatching:Pec-fin, RNA in situ) PMID:18436202
- cyp2k19: (Larval:Day 4, RNA in situ) PMID:16631158; (Larval:Day 5, RNA in situ) PMID:16631158; 1 more
- alpi.2: (Larval:Days 7-13, RNA in situ) PMID:23091474; (Larval:Day 5, RNA in situ) PMID:41709118; 1 more
- casp3b: (Adult, RT-PCR)
- zgc:110410: (Adult, RT-PCR) PMID:20565988
- lgmn: (Larval:Days 7-13, RNA in situ)
- lrata: (Adult, RT-PCR) PMID:22205629
- plaat1l.2: (Juvenile:Days 45-89, RT-PCR) PMID:38977258
- fpgs: (Juvenile:Days 30-44, RT-PCR) PMID:38324257
- rorcb (RAR-related orphan receptor C b): (Adult, RT-PCR)
- eif2b3: (Hatching:Long-pec, RNA in situ) PMID:33517449
- parn: (Adult, RT-PCR) PMID:37340076
- rrm2b: (Adult, RT-PCR) PMID:21194559
- foxa2: (Larval:Protruding-mouth, RNA in situ) PMID:27222589; (Larval:Day 4, RNA in situ) PMID:27222589; 1 more
- cald1b: (Larval:Day 6, western) PMID:20591105; (Larval:Protruding-mouth, western) PMID:20591105; 3 more
- hsd20b2 (hydroxysteroid (20-beta) dehydrogenase 2): (Larval:Day 4, RNA in situ) PMID:22061621; (Larval:Protruding-mouth, RNA in situ) PMID:22061621; 3 more
- desmb: (Larval:Day 5, RNA in situ) PMID:33820917; (Larval:Protruding-mouth, RNA in situ) PMID:33820917
- crabp2a: (Adult, RT-PCR) PMID:23458901
- impdh1b: (Adult, RT-PCR) PMID:25714999; (Adult, RT-PCR) PMID:34048735
- adgrf7 (adhesion G protein-coupled receptor F7): (Adult, RT-PCR) PMID:25715737
- terf2: (Adult, RT-PCR) PMID:28437249
- atp2b2: (Adult, RT-PCR) PMID:17915033
- dennd3b: (Hatching:Long-pec, RNA in situ) PMID:28274275; (Larval:Protruding-mouth, RNA in situ) PMID:28274275; 1 more
- arxa (aristaless related homeobox a): (Hatching:Pec-fin, RNA in situ) PMID:32867764
- tefa: (Adult, RT-PCR) PMID:9434145
- nomo: (Adult, RT-PCR) PMID:30539698
- cfh: (Adult, RT-PCR) PMID:20668901
- pcbp2: (Larval:Protruding-mouth, RNA in situ) PMID:32007595; (Larval:Day 4, RNA in situ) PMID:32007595; 1 more
- il1b: (Larval:Day 5, RNA in situ) PMID:41709118; (Larval:Days 7-13, RT-PCR) PMID:29980668; 4 more
- panx1a: (Adult, RT-PCR) PMID:22922822
- nlrb6: (Adult, RT-PCR) PMID:24858030
- hsd17b12b: (Adult, RT-PCR) PMID:22061621
- slc2a2: (Adult, RNA in situ) PMID:19776250; (Larval:Day 5, RNA in situ) PMID:25294126; 3 more
- tbl3: (Hatching:Long-pec, RNA in situ) PMID:22659140; (Pharyngula:High-pec, RNA in situ) PMID:22659140
- ftr67: (Adult, RT-PCR) PMID:28461211
- tars1: (Larval:Protruding-mouth, RNA in situ) PMID:30902983
- cxcr4a: (Hatching:Long-pec, RNA in situ) PMID:28817646
- b2m: (Adult, RT-PCR) PMID:17492136
- rbp2a: (Adult, RT-PCR) PMID:22205629; (Adult, RT-PCR) PMID:23632098
- ago1 (argonaute RISC component 1): (Adult, RT-PCR) PMID:21556854
- tnfsf12: (Adult, RT-PCR) PMID:22161014
- hspg2: (Larval:Day 5, RNA in situ) PMID:18426981
- gata4: (Hatching:Long-pec, RNA in situ) PMID:23021545
- nkl.2: (Adult, RT-PCR) PMID:25813149
- rpl28: (Hatching:Long-pec, RNA in situ) PMID:23697888
- pcsk5a: (Adult, RT-PCR) PMID:24178295
- cyp3a65: (Larval:Day 4, RNA in situ) PMID:23624173; (Larval:Day 5, RNA in situ) PMID:23624173
- clcn5b: (Adult, RT-PCR) PMID:26327813
- clmpa: (Hatching:Long-pec, RNA in situ) PMID:22155368; (Larval:Protruding-mouth, RNA in situ) PMID:22155368
- dot1l: (Larval:Protruding-mouth, RNA in situ) PMID:21103407
- nr1h3: (Larval:Day 4, RNA in situ) PMID:18297735
- ier2a: (Adult, RT-PCR) PMID:38927252
- irx1a: (Larval:Day 5, RNA in situ) PMID:31450023
- irf4a: (Adult, RT-PCR) PMID:25735871
- vkorc1: (Adult, RT-PCR) PMID:25792234
- cnr2 (cannabinoid receptor 2): (Adult, RT-PCR) PMID:17126498
- slc4a11: (Adult, RT-PCR) PMID:21123736
- gpc3: (Larval:Protruding-mouth, RNA in situ) PMID:23336978
- acmsd: (Adult, RT-PCR) PMID:40346140
- gapdh: (Adult, RT-PCR) PMID:31983425; (Adult, RT-PCR) PMID:22073277
- cfhl2 (complement factor H like 2): (Adult, RT-PCR) PMID:20668901
- rdh10b: (Adult, RT-PCR) PMID:22205629; (Larval:Day 4, RNA in situ) PMID:38699158
- itln2: (Adult, RT-PCR) PMID:27329687
- lck: (Adult, RT-PCR)
- egf: (Adult, RT-PCR) PMID:15115721
- folr: (Adult, RT-PCR) PMID:38324257; (Juvenile:Days 30-44, RT-PCR) PMID:38324257; 1 more
- cdk1: (Adult, RT-PCR) PMID:39243300
- tuba1b: (Adult, RT-PCR) PMID:17492136
- ugt2a1: (Adult, RT-PCR) PMID:24728488
- casr: (Adult, RT-PCR) PMID:24381181; (Adult, RT-PCR) PMID:23911792; 3 more
- neu1: (Adult, RT-PCR) PMID:30405127
- rprmb (reprimo, TP53 dependent G2 arrest mediator candidate b): (Larval:Protruding-mouth, RNA in situ) PMID:28562620
- slc26a3.1 (solute carrier family 26 member 3): (Adult, RT-PCR) PMID:19641131
- ftr51: (Adult, RT-PCR) PMID:28461211
- esr2a: (Adult, RT-PCR) PMID:21998168; (Adult, RT-PCR) PMID:12021076; 1 more
- pink1: (Adult, RT-PCR) PMID:20600915
- ugt1a5: (Adult, RT-PCR) PMID:24728488
- igfbp1b: (Larval:Days 7-13, RT-PCR) PMID:29980668
- rpl36: (Hatching:Long-pec, RNA in situ) PMID:23697888
- insra: (Adult, RT-PCR) PMID:20138234
- fabp10a: (Adult, RT-PCR) PMID:16857010; (Adult, RT-PCR) PMID:24299108
- prkg1b (protein kinase cGMP-dependent 1b): (Adult, RT-PCR) PMID:30269816
- pias4b: (Adult, RT-PCR) PMID:22345667
- polm: (Adult, RT-PCR) PMID:17701034
- fgf19: (Larval:Day 6, RNA in situ) PMID:33675223
- slc2a9l1 (solute carrier family 2 member 9, like 1): (Adult, RT-PCR) PMID:19458281
- bmpr1bb: (Adult, RT-PCR) PMID:21775673
- flna: (Larval:Protruding-mouth, RNA in situ) PMID:35981053; (Hatching:Long-pec, RNA in situ) PMID:35981053; 2 more
- cxcr2: (Adult, RT-PCR) PMID:19941893
- maoa: (Adult, RT-PCR) PMID:16917825
- wsb1: (Adult, RT-PCR) PMID:18535746
- mep1a.1: (Adult, RT-PCR) PMID:17516848
- ptger2b (prostaglandin E receptor 2b (subtype EP2)): (Adult, RT-PCR) PMID:23770421
- eef1a1l1: (Adult, RT-PCR) PMID:31950975; (Adult, RT-PCR) PMID:17492136; 1 more
- ugt2b1: (Adult, RT-PCR) PMID:24728488
- tsc2: (Larval:Protruding-mouth, RNA in situ) PMID:20959633
- pdlim5a: (Hatching:Long-pec, RNA in situ) PMID:17937393; (Larval:Day 4, RNA in situ) PMID:17937393
- cbx4: (Adult, RT-PCR) PMID:32230868
- aldob: (Larval:Day 4, RNA in situ) PMID:16631158; (Larval:Protruding-mouth, RNA in situ) PMID:16631158; 1 more
- rgs13a (regulator of G protein signaling 13a): (Adult, RT-PCR) PMID:38927252
- itgav: (Larval:Protruding-mouth, RNA in situ) PMID:17626277
- eaf2: (Larval:Protruding-mouth, RNA in situ) PMID:19380582; (Larval:Day 4, RNA in situ) PMID:19380582
- itgb3b: (Larval:Day 5, RNA in situ) PMID:17626277
- kl (klotho): (Adult, RT-PCR) PMID:21725870
- pparda: (Adult, RT-PCR) PMID:22205629
- cd86: (Adult, RT-PCR) PMID:24532580
- pde1a: (Adult, RT-PCR) PMID:24700876
- tln1: (Larval:Protruding-mouth, RNA in situ) PMID:26310270
- atg16l1: (Larval:Days 7-13, RT-PCR) PMID:29980668
- zmp:0000000951: (Larval:Days 7-13, RT-PCR) PMID:29980668
- pklr: (Larval:Protruding-mouth, RNA in situ) PMID:16631158; (Larval:Day 4, RNA in situ) PMID:16631158; 1 more
- kif3a (kinesin family member 3A): (Adult, RT-PCR) PMID:27470972
- ugt5b3: (Adult, RT-PCR) PMID:24728488
- limk1a: (Larval:Day 4, RNA in situ) PMID:17300993
- mgst1.2: (Adult, RT-PCR) PMID:25461745
- s1pr5a: (Adult, RT-PCR) PMID:23229546
- rbm19: (Larval:Protruding-mouth, RNA in situ) PMID:12874115
- p4htmb: (Adult, RT-PCR) PMID:20952382
- ca2: (Adult, RT-PCR) PMID:29738878; (Adult, RT-PCR) PMID:18322140
- ftr83: (Adult, RT-PCR) PMID:28461211
- rhoab: (Larval:Protruding-mouth, RNA in situ) PMID:16019189; (Adult, northern) PMID:16019189; 1 more
- lss: (Adult, RT-PCR) PMID:24357328
- rpl24: (Hatching:Long-pec, RNA in situ) PMID:23697888
- sec31a: (Larval:Day 5, immunohistochemistry) PMID:22609279
- rpl13a: (Adult, RT-PCR) PMID:17492136
- mxd3: (Adult, RT-PCR) PMID:34943942
- stc1l: (Adult, RT-PCR) PMID:19073903
- tlr21: (Adult, RT-PCR) PMID:24282308
- sapcd2 (suppressor APC domain containing 2): (Pharyngula:Prim-25, RNA in situ) PMID:29531269; (Larval:Protruding-mouth, RNA in situ) PMID:29531269; 1 more
- ywhaqb: (Adult, RT-PCR) PMID:17492136
- ccr12b.2: (Adult, RT-PCR) PMID:19022503
- kars1: (Larval:Protruding-mouth, RNA in situ) PMID:34172899
- slc27a4: (Juvenile:Days 45-89, RT-PCR) PMID:31950220
- gstp1.1: (Adult, mass spec) PMID:29361160; (Adult, RT-PCR) PMID:25461745
- naxd: (Adult, RT-PCR) PMID:41621837
- sgpl1: (Adult, RT-PCR) PMID:23229546
- col6a1: (Adult, RT-PCR) PMID:31882701; (Adult, RNA in situ) PMID:26221953
- tspo (translocator protein): (Adult, RT-PCR) PMID:19723704
- col28a1a: (Adult, immunohistochemistry) PMID:26235539
- ghrl: (Adult, immunohistochemistry) PMID:31673996; (Larval:Protruding-mouth, RNA in situ) PMID:32867764; 2 more
- nitr8: (Adult, RT-PCR) PMID:20012603
- ccl33.2: (Larval:Day 6, RNA in situ) PMID:29760055; (Adult, RNA in situ) PMID:29760055
- st6galnac1.1: (Adult, RT-PCR) PMID:30405127
- thraa: (Larval:Day 5, RNA in situ) PMID:26802880; (Adult, western) PMID:26802880
- gpc4: (Larval:Protruding-mouth, RNA in situ) PMID:23336978
- cd209: (Adult, RT-PCR) PMID:19890038; (Adult, western) PMID:19890038
- ugt5c2 (UDP glucuronosyltransferase 5 family, polypeptide C2): (Adult, RT-PCR) PMID:24728488
- nod1: (Larval:Day 4, RNA in situ) PMID:21729873; (Adult, RT-PCR) PMID:19699229
- fabp3: (Hatching:Long-pec, RNA in situ) PMID:17480210; (Adult, RT-PCR) PMID:17480210
- vps39: (Adult, RNA in situ) PMID:18077594; (Hatching:Long-pec, RNA in situ) PMID:18077594; 1 more
- col6a4b: (Adult, RT-PCR) PMID:31882701
- msmo1: (Juvenile:Days 45-89, RNA in situ) PMID:32430393
- cd247: (Adult, RT-PCR) PMID:17719728
- stim2a: (Adult, RT-PCR) PMID:30889933
- camk2n2a: (Adult, RT-PCR) PMID:20925123
- pax4: (Hatching:Pec-fin, RNA in situ) PMID:32867764
- cd40 (CD40 molecule, TNF receptor superfamily member 5): (Adult, western) PMID:19494299
- tjp2b: (Larval:Day 4, RNA in situ) PMID:17632043
- slc22a16: (Adult, RT-PCR) PMID:27519738
- ccr11.3: (Adult, RT-PCR) PMID:19022503
- mep1ba: (Adult, RT-PCR) PMID:17516848; (Adult, immunohistochemistry) PMID:20098618
- ahcy: (Larval:Day 4, RNA in situ) PMID:16631158; (Larval:Protruding-mouth, RNA in situ) PMID:16631158; 3 more
- muc2.1: (Larval:Day 4, RNA in situ) PMID:27222589; (Adult, RT-PCR) PMID:39742930; 1 more
- adipor1b: (Adult, RT-PCR) PMID:18489000
- cped1: (Adult, RT-PCR) PMID:39776615
- ptgs2a: (Larval:Protruding-mouth, RNA in situ) PMID:16699180; (Larval:Day 4, RNA in situ) PMID:12011329
- cldn15a: (Juvenile:Days 30-44, RT-PCR) PMID:30590163; (Juvenile:Days 45-89, RT-PCR) PMID:30590163; 5 more
- tac3b: (Adult, RT-PCR) PMID:22580006
- duox: (Larval:Day 4, RNA in situ) PMID:21737742
- apoa4b.3: (Larval:Day 5, RNA in situ) PMID:25633982; (Larval:Day 4, RNA in situ) PMID:25633982
- rpl35a: (Hatching:Long-pec, RNA in situ) PMID:23697888
- nitr13: (Adult, RT-PCR) PMID:20012603
- muc5.3: (Adult, RT-PCR) PMID:28479399
- numb: (Hatching:Long-pec, RNA in situ) PMID:26392552
- il22 (interleukin 22): (Larval:Days 7-13, RT-PCR) PMID:23999050; (Pharyngula:High-pec, RT-PCR) PMID:23999050; 13 more
- mov10a (Mov10 RNA helicase a): (Adult, RT-PCR) PMID:35886872
- ncoa2: (Adult, RT-PCR) PMID:18248177
- tjp3: (Larval:Day 6, immunohistochemistry) PMID:18275946; (Larval:Day 4, RNA in situ) PMID:17632043
- st6galnac5a: (Adult, RT-PCR) PMID:30405127
- afp4: (Larval:Day 4, RNA in situ) PMID:25013380; (Larval:Day 5, RNA in situ) PMID:25013380
- slc2a5: (Adult, RT-PCR) PMID:19458281
- cyp26a1: (Adult, RT-PCR) PMID:25966166
- kiss2: (Adult, RT-PCR) PMID:18927220
- gart: (Adult, RT-PCR) PMID:25714999
- ighm: (Adult, RT-PCR) PMID:21035505; (Adult, RT-PCR) PMID:28739882
- slc25a27: (Adult, RT-PCR) PMID:21464954
- mbtps1 (membrane-bound transcription factor peptidase, site 1): (Adult, RT-PCR) PMID:24178295
- nr5a2: (Larval:Day 4, RNA in situ) PMID:28642062; (Larval:Protruding-mouth, RNA in situ) PMID:28642062
- tmsb: (Adult, RT-PCR) PMID:30703548
- cdt1: (Adult, RNA-seq) PMID:37961805
- rpl8: (Hatching:Long-pec, RNA in situ) PMID:23697888
- kif11 (kinesin family member 11): (Adult, RT-PCR) PMID:36513626
- st3gal3b (ST3 beta-galactoside alpha-2,3-sialyltransferase 3b): (Adult, RT-PCR) PMID:25534026
- dact2: (Adult, RNA in situ) PMID:31983425
- tnfaip3: (Larval:Day 4, RNA in situ) PMID:21729873
- optn: (Larval:Day 4, RNA in situ) PMID:25329564
- elovl5: (Adult, RT-PCR) PMID:32880080; (Adult, RT-PCR) PMID:19615462
- pdlim4: (Larval:Day 4, RNA in situ) PMID:17045553; (Pharyngula:Prim-15, RNA in situ) PMID:17045553
- galr2b: (Adult, RT-PCR) PMID:35293264
- cbx6b (chromobox 6b): (Adult, RT-PCR) PMID:32230868
- st3gal5 (ST3 beta-galactoside alpha-2,3-sialyltransferase 5): (Adult, RT-PCR); (Adult, RT-PCR) PMID:25534026; 1 more
- pycard (PYD and CARD domain containing): (Adult, RT-PCR) PMID:19699229; (Adult, RT-PCR) PMID:30150286; 1 more
- adgrg12: (Adult, RT-PCR) PMID:25715737
- furina: (Adult, RT-PCR) PMID:24178295
- fam76b (family with sequence similarity 76 member B): (Adult, RT-PCR) PMID:37838209
- ccka: (Larval:Protruding-mouth, RNA in situ) PMID:32867764
- ugt5c3: (Adult, RT-PCR) PMID:24728488
- hoxa9a: (Larval:Day 5, RNA in situ) PMID:21971947; (Larval:Day 4, RNA in situ) PMID:21971947
- gpc6b: (Larval:Protruding-mouth, RNA in situ) PMID:23336978
- myo1cb: (Larval:Protruding-mouth, immunohistochemistry) PMID:23715127
- caspa: (Adult, RT-PCR) PMID:30150286
